endocytosis
Caenorhabditis elegans, Gene Ontology annotations

A cellular process in which cells take up external materials or membrane constituents by the invagination of a part of the plasma membrane to form a new membrane-bounded vesicle.

Identifier: GO:0006897
Synonyms: endocytic import into cell; vesicle endocytosis
Parent terms: is a import into cell
Child terms with annotated genes: receptor-mediated endocytosis (26); pinocytosis (2); phagocytosis (34); sperm entry (1); ubiquitin-dependent endocytosis (1); presynaptic endocytosis (10)
Aspect: biological process
Evidence codes: IBA biological aspect of ancestor; IEA electronic annotation; IMP mutant phenotype; NAS non-traceable author statement

Genes annotated directly (20):
- cup-16 (uncharacterized protein): involved in, IMP (occurs in coelomocyte) PMID:28122949
- cup-2 (Derlin-1): involved in, IMP PMID:11560892
- cup-4 (Acetylcholine receptor-like protein cup-4): involved in, IMP PMID:11560892
- dyn-1 (Dynamin): involved in, IMP PMID:11560892; IMP PMID:9294229
- eea-1 (FYVE-type domain-containing protein): involved in, IMP PMID:16873553; IBA
- hipr-1 (Huntington interacting protein related 1): involved in, IEA; IBA
- lgc-26 (Acetylcholine receptor-like protein cup-4): involved in, IMP PMID:15936276
- mca-3 (Calcium-transporting ATPase): involved in, IMP PMID:11560892
- mtm-6 (Phosphatidylinositol-3,5-bisphosphate 3-phosphatase MTMR6;phosphatidylinositol-3,5-bisphosphate 3-phosphatase): involved in, IMP PMID:11560892; NAS PMID:14565969
- mtm-9 (Myotubularin-related protein 9): involved in, IMP PMID:11560892; IMP PMID:14565969; NAS PMID:14565969
- ncap-1 (NECAP PHear domain-containing protein): involved in, IEA
- ptr-18 (Patched-related protein 18): involved in, IMP PMID:16204193; IBA
- ptr-23 (SSD domain-containing protein): involved in, IMP PMID:16204193; IBA
- ptr-4 (SSD domain-containing protein): involved in, IMP PMID:16204193; IBA
- rabn-5 (FYVE-type domain-containing protein): involved in, IEA
- rme-6 (Receptor-mediated endocytosis protein 6): involved in, IMP PMID:11560892
- tag-138 (ENTH domain-containing protein): involved in, IEA; IBA
- tat-1 (Phospholipid-transporting ATPase tat-1): involved in, IMP PMID:18939953
- unc-41 (Putative stoned B-like protein): involved in, IEA
- wdfy-2 (WD repeat and FYVE domain-containing protein 2): involved in, IMP PMID:16873553

Genes annotated directly: involved in, IBA (46):
alfa-1, apb-3, cdc-42, chw-1, crp-1, daf-6, F35A5.8, hum-1, hum-10, hum-2, hum-4, hum-5, hum-6, hum-8, lst-4, ppt-1, ptr-1, ptr-10, ptr-11, ptr-12, ptr-13, ptr-14, ptr-15, ptr-16, ptr-17,
ptr-19, ptr-2, ptr-20, ptr-21, ptr-22, ptr-24, ptr-25, ptr-3, ptr-5, ptr-6, ptr-8, ptr-9, rab-5, rme-1, rme-4, spe-15, tat-5, tat-6, unc-57, vps-34, Y55F3AM.5

Complexes and other annotated entities (1):
- MTM6-MTM9 myotubularin lipid phosphatase complex: involved in, NAS PMID:14565969

Further genes annotated to more specific terms (58):
- amn-1 (Protein amnionless)
- apa-2 (AP-2 complex subunit alpha)
- apb-1 (AP complex subunit beta)
- apr-1 (Adenomatous polyposis coli protein;Adenomatous polyposis coli protein-related protein 1)
- aps-2 (AP complex subunit sigma)
- arr-1 (Beta-arrestin arr-1)
- atg-18 (Autophagy-related protein 18)
- bec-1 (Beclin homolog)
- ccz-1 (Vacuolar fusion protein CCZ1 homolog)
- ced-1 (Cell death abnormality protein 1)
- ced-10 (Ras-related protein ced-10)
- ced-12 (Cell death abnormality protein 12)
- ced-2 (Cell death abnormality protein 2;SH3 domain-containing protein)
- ced-6 (Cell death protein 6)
- ced-8 (Cell death abnormality protein 8)
- chc-1 (putative clathrin heavy chain 1)
- clic-1 (Clathrin light chain)
- cln-3.1 (Battenin)
- cln-3.2 (Battenin)
- cmd-1 (Calmodulin;EF-hand domain-containing protein)
- cpl-1 (Cathepsin L-like)
- crn-2 (Deoxyribonuclease TATDN1)
- crn-3 (Exosome complex component 10 homolog)
- ctns-1 (Cystinosin homolog)
- dnj-25 (J domain-containing protein)
- dpy-23 (AP-2 complex subunit mu)
- epn-1 (ENTH domain-containing protein)
- F10D7.5 (NHR domain-containing protein;RING-type E3 ubiquitin transferase)
- fcho-1 (FCH domain only protein 2)
- gsk-3 (Glycogen synthase kinase-3)
- hgrs-1 (Hepatocyte growth factor-regulated tyrosine kinase substrate)
- inpp-5K (Inositol polyphosphate 5-phosphatase)
- itsn-1 (Intersectin-1;SH3 domain-containing protein)
- klf-1 (Kruppel-like factor 1)
- lis-1 (Lissencephaly-1 homolog)
- lpd-3 (Bridge-like lipid transfer protein family member 1 C-terminal domain-containing protein)
- mig-2 (Ras-related C3 botulinum toxin substrate 1;Signal recognition particle protein)
- mom-5 (Protein mom-5)
- nlg-1 (Carboxylesterase type B domain-containing protein;Neuroligin-1)
- piki-1 (Phosphatidylinositol 3-kinase piki-1)
- psr-1 (Bifunctional arginine demethylase and lysyl-hydroxylase psr-1;JmjC domain-containing protein)
- rab-11.1 (Ras-related protein rab-11.1)
- rab-14 (Ras-related protein Rab-14)
- rab-7 (Ras-related protein Rab-7a)
- ril-2 (RNAi-Induced Longevity)
- rlbp-1 (Rho-GAP domain-containing protein)
- rme-8 (J domain-containing protein)
- sand-1 (Vacuolar fusion protein MON1 homolog)
- snt-1 (C2 domain-containing protein;Synaptotagmin-1)
- snx-1 (PX domain-containing protein)
- snx-6 (PX domain-containing protein;Sorting nexin/Vps5-like C-terminal domain-containing protein)
- spe-38 (uncharacterized protein)
- ttr-52 (Transthyretin-like protein 52)
- unc-11 (Phosphatidylinositol-binding clathrin assembly protein unc-11)
- unc-26 (Synaptojanin)
- unc-51 (Serine/threonine-protein kinase unc-51)
- vps-18 (Vacuolar protein sorting-associated protein 18 homolog)
- vps-45 (Vacuolar protein sorting-associated protein 45)
